# SORD

Organism: Homo sapiens
Source: Harmonizome dataset Pathway Commons Protein-Protein Interactions
Set type: interacting protein
Association: protein-protein associations from low-throughput or high-throughput protein-protein interaction data
Measurement: association by data aggregation

sorbitol dehydrogenase. Sorbitol dehydrogenase (SORD; EC 1.1.1.14) catalyzes the interconversion of polyols and their corresponding ketoses, and together with aldose reductase (ALDR1; MIM 103880), makes up the sorbitol pathway that is believed to play an important role in the development of diabetic complications (summarized by Carr and Markham, 1995 [PubMed 8535074]). The first reaction of the pathway (also called the polyol pathway) is the reduction of glucose to sorbitol by ALDR1 with NADPH as the cofactor. SORD then oxidizes the sorbitol to fructose using NAD(+) cofactor.[supplied by OMIM, Jul 2010] (NCBI Entrez Gene Database, 6652)

Genes (34):
ACOT7 AKR1B1 BCCIP CHORDC1 DDX39A ETFA FDPS FLAD1 GCLM GDA GH1 LDHA METTL26 MYG1 NAGK NME1 NUDCD2 PFDN4 PGD PIEZO1 PLS3 RAD23A RANGAP1 RELA SHBG
SMS SUMO2 TALDO1 TCEA1 THOP1 TIPRL TNIK TPM1 UBC

Link: http://www.ncbi.nlm.nih.gov/gene/6652
